Organism: Mus musculus
Source: miEAA, NPInter mature

microRNAs (8):
- mmu-miR-5127
- mmu-miR-708-3p
- mmu-miR-150-3p
- mmu-miR-1193-3p
- mmu-miR-200a-3p
- mmu-miR-28a-3p
- mmu-miR-370-3p
- mmu-miR-141-3p

microRNA set: Ptpn6
